# antennal disc posterior compartment

Organism: Drosophila melanogaster
Source: Alliance of Genome Resources curated wild-type expression

The posterior compartment of the antennal disc. The compartment boundary that defines this compartment forms during the third instar larval stage.

Genes expressed here (2):
- hh (hedgehog): (wandering third instar larval stage, in situ reporter) PMID:1394430; (third instar larval stage, in situ reporter) PMID:8166882
- en (engrailed): (third instar larval stage, in situ reporter) PMID:8166882; (third instar larval stage, immunohistochemistry) PMID:18495104

Identifier: FBbt:00008122
Parent terms: is a imaginal disc posterior compartment; part of antennal disc
